# deoxyhypusine synthase activity

Organism: Homo sapiens
Source: Gene Ontology annotations
Aspect: molecular function
Evidence codes: IBA biological aspect of ancestor; IDA direct assay; IEA electronic annotation

Catalysis of the reaction: [eIF5A-precursor]-lysine + spermidine = [eIF5A-precursor]-deoxyhypusine + propane-1,3-diamine. Four sub-reactions have been identified,in which the intermediates remain tightly associated with the enzyme: spermidine + NAD+ = dehydrospermidine + NADH; dehydrospermidine + [enzyme]-lysine = N-(4-aminobutylidene)-[enzyme]-lysine + propane-1,3-diamine; N-(4-aminobutylidene)-[enzyme]-lysine + [eIF5A-precursor]-lysine = N-(4-aminobutylidene)-[eIF5A-precursor]-lysine + [enzyme]-lysine; N-(4-aminobutylidene)-[eIF5A-precursor]-lysine + NADH + H+ = [eIF5A-precursor]-deoxyhypusine + NAD+.

Genes annotated directly (1):
- DHPS (deoxyhypusine synthase): enables, IDA PMID:23525104; IDA PMID:30661771; IDA PMID:8549832; IEA; 1 more

Identifier: GO:0034038
Parent terms: is a transferase activity, transferring alkyl or aryl (other than methyl) groups
